autosomal dominant distal hereditary motor neuronopathy 2
Rattus norvegicus, Alliance of Genome Resources disease annotations

An autosomal dominant distal hereditary motor neuronopathy that is characterized by onset of slowly progressive distal limb weakness and atrophy with onset between 15 to 25 years of age and that has material basis in heterozygous mutation in the gene encoding heat-shock 22-kD protein-8 (HSPB8) on chromosome 12q24.

Identifier: DOID:0111206
Synonyms: autosomal dominant adult spinal muscular atrophy IIA; Charcot-Marie-Tooth disease, spinal, IIA; DHMN2A; distal hereditary motor neuronopathy type 2; distal hereditary motor neuronopathy type 2A; distal hereditary motor neuronopathy, type IIA
Parent terms: is a Charcot-Marie-Tooth disease type 2; is a autosomal dominant distal hereditary motor neuronopathy
Evidence codes: IEA electronic annotation

Associated genes (4):
- Cryaa (crystallin, alpha A): implicated via orthology, IEA based on Hsp67Bc (Dme)
- Hspb8 (heat shock protein family B (small) member 8): implicated via orthology, IEA based on HSPB8 (Hsa), Hspb8 (Mmu)
- Hspb2 (heat shock protein family B (small) member 2): implicated via orthology, IEA based on Hsp67Bc (Dme)
- Cryab (crystallin, alpha B): implicated via orthology, IEA based on Hsp67Bc (Dme)
